Disease: neurodevelopmental disorder with spasticity and poor growth
Species: Homo sapiens
Database: Alliance of Genome Resources disease annotations
Description: An autosomal recessive intellectual developmental disorder characterized by axial hypotonia, delayed psychomotor development, poor feeding, and failure to thrive with onset in early infancy that has material basis in homozygous mutation in the UFC1 gene on chromosome 1q23.
Identifier: DOID:0070421
Synonyms: NEDSG; UFC1-RELATED CONDITION
Parent terms: is a autosomal recessive intellectual developmental disorder; is a Growth Disorders; is a Muscle Spasticity
Evidence codes: IAGP association of genotype and phenotype; IEA electronic annotation

Associated genes (1):
- UFC1 (ubiquitin-fold modifier conjugating enzyme 1): implicated via orthology, IEA based on Ufc1 (Dme) | implicated, IAGP
